meropenem
Homo sapiens, DSigDB

Evidence: text mining of abstracts

Genes named with it (16):
- SLC7A1 (solute carrier family 7 member 1): PMID 21629191, 21935788, 24638713, 22090304, 25052117
- KRT5 (keratin 5): PMID 24195651, 23563823, 21700624, 25027417, 21811750
- BBS9 (Bardet-Biedl syndrome 9): PMID 24343876, 24227471, 24495837, 24879538, 20561826
- EFEMP2 (EGF-like fibulin extracellular matrix protein 2): PMID 22325122, 22341849, 20571954, 24995182, 21506891, 22990963
- CYREN (cell cycle regulator of NHEJ): PMID 24163800, 22791782, 22700611, 24259529, 23135730, 20535979
- REG3A (regenerating family member 3 alpha): PMID 24685523, 22230856, 21996241, 23954421, 24179916, 24968053
- ALB (albumin): PMID 21366653, 22054231, 23237505, 23068416, 24080664, 24653521
- AIP (AHR interacting HSP90 co-chaperone): PMID 24969883, 23345050, 24527516, 23143280, 23383433
- AMBP (alpha-1-microglobulin/bikunin precursor): PMID 24991629, 24091000, 23954065, 23640446, 23293410
- VIM (vimentin): PMID 23642765, 22383444, 21996241, 20644314, 23954421, 24179916
- SERPINF2 (serpin family F member 2): PMID 21629191, 22737424, 20455393, 24475323, 24498790, 24708843
- CYLD (CYLD lysine 63 deubiquitinase): PMID 22383444, 23645586, 23966820, 21555770, 21654112, 22781319
- SUMF2 (sulfatase modifying factor 2): PMID 22744760, 21654106, 20124329, 20007762, 23288403, 24211415
- SLC9A6 (solute carrier family 9 member A6): PMID 23721721, 20093378, 21537070, 24529941, 20805395, 24649798
- KSR1 (kinase suppressor of ras 1): PMID 20108161, 21712011, 22951653, 24522326, 21983195, 23867680
- IMMP1L (inner mitochondrial membrane peptidase subunit 1): PMID 23006757, 21041509, 23954421, 22455794, 23836174, 19884379
